Organism: Homo sapiens
Source: Enrichr library Enrichr Submissions TF-Gene Coocurrence
Set type: genes that most often occur with a transcription factor in gene lists submitted by users
Resource: http://amp.pharm.mssm.edu/Enrichr

Genes (299):
ABCB1, ACTB, ALDOA, ALKBH7, APRT, ARL2, ATOX1, ATP1B1, ATP5F1D, ATP5F1E, ATP5IF1, ATP5MC1, ATP5MF, ATP5MG, ATP5PD, ATP5PO, AURKAIP1, AURKB, AVPI1, BAX, BHLHE40, BLVRB, BNIP3, BOLA3, BSG,
C12orf57, CCDC85B, CCND1, CDKN1A, CEBPB, CELSR1, CHCHD1, CHCHD10, CHCHD2, CHEK2, CIRBP, CISD1, CKB, CKS1B, CLPP, COA3, COLEC11, COPS9, COX14, COX17, COX4I1, COX5A, COX5B, COX6A1, COX6B1,
COX7A2, COX7B, COX7C, COX8A, COXFA4, CRIP2, CSTB, CTDSP2, CUTA, CYC1, DBI, DCTPP1, DCXR, DDIT4, DDOST, DDR2, DNAJC15, DNPEP, DPM3, DUT, ECH1, ECI1, EDF1, EGR1, EIF4EBP1,
ELOB, ENDOG, ENO1, EPRS1, ETFB, FABP5, FADS1, FANCA, FASN, FAU, FDPS, FIS1, FKBP2, FLNB, FOS, FTH1, GADD45B, GAPDH, GCAT, GDF15, GPI, GPX1, GPX4, GSTO1, GSTP1,
GSTZ1, GUK1, H1-2, H2AJ, H2AX, H2BC21, H2BC4, HAGH, HINT1, HINT2, HMGB2, HMOX1, HOOK1, HOOK2, HSP90AA1, HSPA8, HSPB1, HSPE1, ID1, ID2, ID3, IDH2, IER2, IER3, IMP3,
IMPDH2, ITM2C, JPT1, JUN, JUNB, JUND, KHSRP, LAMTOR2, LDHA, LGALS1, LGALS3, LMNA, LRIG1, LSM4, MARCKSL1, MCRIP2, MGST3, MIF, MLF2, MPC2, MRPL11, MRPL12, MRPL14, MRPL20, MRPL24,
MRPL28, MRPL34, MRPL36, MRPL41, MRPL52, MRPL54, MRPL55, MRPS12, MRPS15, MRPS16, MRPS21, MRPS26, MRPS34, MRPS7, MT2A, MYC, NAA38, NAPSA, NAXE, NCOA3, NDUFA1, NDUFA11, NDUFA13, NDUFA2, NDUFA3,
NDUFA6, NDUFA7, NDUFA8, NDUFB10, NDUFB11, NDUFB2, NDUFB4, NDUFB6, NDUFB7, NDUFB8, NDUFB9, NDUFC1, NDUFS6, NDUFS7, NDUFS8, NEURL1, NHP2, NME1, NME2, NME3, NOP10, PARK7, PDPK1, PFDN6, PGLS,
PHGDH, PITRM1, PKN1, PMVK, POLR1B, POLR2D, POLR2I, POP5, PRDX2, PRDX5, PRKCSH, PRNP, PSMA7, PSMB3, PSMB4, PSMB5, PTP4A3, PXDN, RABAC1, RGS2, ROMO1, RPL10A, RPL11, RPL12, RPL13,
RPL13A, RPL18, RPL27, RPL27A, RPL28, RPL29, RPL35, RPL35A, RPL36, RPL37, RPL38, RPL41, RPLP0, RPLP1, RPLP2, RPS10, RPS11, RPS13, RPS14, RPS15, RPS15A, RPS16, RPS18, RPS19, RPS20,
RPS21, RPS25, RPS26, RPS27A, RPS28, RPS29, RPS3, RPS5, RPS9, RPSA, RRM2, S100A10, S100A6, SDF2L1, SERPINB8, SF3B5, SGK1, SIVA1, SLC7A5, SMIM29, SNRPD2, SOAT2, SOD1, SRM, STARD10,
STMN1, TAGLN2, TFRC, TIMM10, TIMM13, TIMM8B, TINAGL1, TMEM147, TMEM160, TOMM7, TRAF3, TRAPPC6A, TSPO, TST, TUBB4B, TXNIP, UBXN1, UQCC2, UQCR10, UQCR11, UQCRQ, VIM, VSIG2, ZNRD2

Gene set: BOLA1
